Organism: Mus musculus
Source: DIANA-TarBase v9

Targets supported by HITS-CLIP (2):
- Npat (nuclear protein in the AT region)
- Snx4 (sorting nexin 4)

microRNA: mmu-miR-494-5p
